GO term: ascorbate homeostasis
Species: Danio rerio
Database: Gene Ontology annotations
Description: Any process involved in the maintenance of an internal steady state of ascorbate at the level of a cell.
Identifier: GO:0140576
Parent terms: is a carbohydrate homeostasis
Aspect: biological process
Evidence codes: IBA biological aspect of ancestor; ISS sequence or structural similarity

Genes annotated directly (3):
- cyb561 (cytochrome b561): involved in, IBA
- cyb561a3a (cytochrome b561 family, member A3a): involved in, IBA
- cybrd1 (cytochrome b reductase 1): involved in, ISS; IBA
